FBXL6 (Homo sapiens): relations recorded in MSigDB transcription factor motif sets

FBXL6 has its expression controlled by ELK1; TCF3.